intercellular bridge organization
Drosophila melanogaster, Gene Ontology annotations

A process that is carried out at the cellular level which results in the assembly, arrangement of constituent parts, or disassembly of the intracellular bridge. An intracellular bridge is a direct link between the cytoplasms of sister cells that allows cells to communicate with one another.

Identifier: GO:0043063
Synonyms: intercellular bridge organisation
Parent terms: is a extracellular structure organization
Child terms with annotated genes: germline ring canal formation (16)
Aspect: biological process
Evidence codes: IMP mutant phenotype

Genes annotated directly (2):
- cindr (CIN85 and CD2AP related): involved in, IMP PMID:20451383
- scra (scraps): involved in, IMP PMID:20451383

Further genes annotated to more specific terms (15):
Pen kel polo fwd cher rngo Mbs hts Src64B arm pcs Hsp60C Btk Cortactin flw
